Regulon: AT2G41835 binding targets
Species: Arabidopsis thaliana
Database: Plant Cistrome DAP-seq (O'Malley et al. 2016)
Family: C2H2
Product: zinc finger (C2H2 type, AN1-like) family protein
GEO sample: GSM1925231
Assay: DAP-seq on native, methylated leaf genomic DNA
Peaks: 327
Target rule: peak summit from 1,000 bp upstream to 200 bp downstream of the gene start

Genes with a peak near their start (111):
AKR4C11, APC8, AT1G08610, AT1G11765, AT1G15060, AT1G20690, AT1G23000, AT1G23500, AT1G26797, AT1G42440, AT1G43000, AT1G47786, AT1G51310, AT1G60730, AT1G60740, AT1G63220, AT1G63850, AT1G67680, AT1G67690, AT1G72860, AT1G73440, AT1G76405, AT2G01023, AT2G04700, AT2G06845,
AT2G08986, AT2G16220, AT2G17036, AT2G33160, AT2G33255, AT2G36440, AT2G37230, AT2G38450, AT2G42640, AT3G01870, AT3G02630, AT3G16270, AT3G18600, AT3G23020, AT3G23090, AT3G24490, AT3G26782, AT3G30200, AT3G43230, AT3G49630, AT3G52040, AT3G52050, AT3G57072, AT3G60710, AT3G60790,
AT4G12710, AT4G13590, AT4G17850, AT4G18950, AT4G24410, AT4G24840, AT4G30040, AT4G31805, AT4G33490, AT5G02540, AT5G16130, AT5G17090, AT5G18750, AT5G19240, AT5G44065, AT5G47380, AT5G58090, AT5G58100, AT5G58540, AT5G67350, AT5G67640, BGLU43, BRH1, CHL, CIPK15,
CRC, CSLC12, CYP705A1, DEL1, EMB2423, EXO70E1, FNR2, GSTF10, GSTU19, HDG9, IRT3, KAN2, KNAT2, LPP2, MED32, MEE38, MIR407, MYB57, NRB4, NUDT12, NUDT7, PME44, POK1, PP2-B13, PRK,
PRPL11, PSK3, RSH2, SLOMO, SSP4, SWAP70, TBL43, TET8, TPS3, TSA1, WRKY59
